type 2 diabetes mellitus (part 2 of 2)
Caenorhabditis elegans, Alliance of Genome Resources disease annotations

A diabetes mellitus that is characterized by high blood sugar, insulin resistance, and relative lack of insulin.

Identifier: DOID:9352
Synonyms: adult-onset diabetes mellitus; diabetes mellitus, noninsulin-dependent, late-onset; Diabetes Mellitus, Type II; Diabetes mellitus with hyperinsulinemia; insulin-resistant diabetes mellitus; Ketosis-Resistant Diabetes Mellitus
Parent terms: is a diabetes mellitus
Child terms with annotated genes: lipoatrophic diabetes mellitus (6); diabetic angiopathy (98)
Evidence codes: IEA electronic annotation; IMP mutant phenotype

Associated genes, continued:
- cyp-14A5: marker via orthology, IEA based on Cyp2c6 (Rno), Cyp2e1 (Rno)
- mml-1: marker via orthology, IEA based on Mlxipl (Rno)
- ngn-1: implicated via orthology, IEA based on NEUROG3 (Hsa)
- crtc-1: implicated via orthology, IEA based on Crtc2 (Rno)
- mthf-1: implicated via orthology, IEA based on MTHFR (Hsa)
- let-363: implicated via orthology, IEA based on MTOR (Hsa) | marker via orthology, IEA based on Mtor (Rno)
- cdf-2: implicated via orthology, IEA based on SLC30A8 (Hsa)
- atp-2: marker via orthology, IEA based on Atp5f1b (Rno)
- ver-3 (Tyrosine-protein kinase receptor ver-3): marker via orthology, IEA based on KDR (Hsa)
- cyp-33C3: implicated via orthology, IEA based on CYP2C9 (Hsa) | marker via orthology, IEA based on CYP2E1 (Hsa), Cyp2c6 (Rno), Cyp2e1 (Rno)
- mpst-5: marker via orthology, IEA based on Mpst (Rno)
- mrp-2 (ABC-type glutathione-S-conjugate transporter): marker via orthology, IEA based on Abcc2 (Rno)
- chil-8: marker via orthology, IEA based on CHI3L1 (Hsa)
- pgp-5: implicated via orthology, IEA based on ABCB1 (Hsa)
- acn-1: implicated via orthology, IEA based on ACE (Hsa)
- hyl-2: implicated via orthology, IEA based on LAG1 (Sce)
- ace-2: implicated via orthology, IEA based on BCHE (Hsa)
- cyp-35B1: marker via orthology, IEA based on CYP2E1 (Hsa), Cyp2c6 (Rno), Cyp2e1 (Rno) | implicated via orthology, IEA based on CYP2C9 (Hsa)
- ctl-3: marker via orthology, IEA based on CAT (Hsa)
- atgl-1: implicated via orthology, IEA based on PNPLA3 (Hsa)
- chil-11: marker via orthology, IEA based on CHI3L1 (Hsa)
- K07A1.10: implicated via orthology, IEA based on Gadd45gip1 (Mmu)
- ugt-66: marker via orthology, IEA based on Ugt1a1 (Rno), Ugt1a6a (Rno), Ugt1a7c (Rno)
- hxk-3: implicated via orthology, IEA based on GCK (Hsa), Gck (Mmu), Gck (Rno), HK2 (Hsa)
- cyp-34A10: implicated via orthology, IEA based on CYP2C9 (Hsa) | marker via orthology, IEA based on CYP2E1 (Hsa), Cyp2c6 (Rno), Cyp2e1 (Rno)
- dach-1 (CYtochrome P450 family): implicated via orthology, IEA based on CYP2C9 (Hsa) | marker via orthology, IEA based on CYP2E1 (Hsa), Cyp2c6 (Rno), Cyp2e1 (Rno)
- T06A4.1: marker via orthology, IEA based on CPB2 (Hsa)
- poml-1: implicated via orthology, IEA based on PON2 (Hsa)
- hxk-1: implicated via orthology, IEA based on GCK (Hsa), Gck (Mmu), Gck (Rno), HK2 (Hsa)
- mpst-3: marker via orthology, IEA based on Mpst (Rno)
- gsp-4: implicated via orthology, IEA based on Pp1-87B (Dme)
- glb-34: implicated via orthology, IEA based on HBB (Hsa)
- cyp-33C6 (CYtochrome P450 family): implicated via orthology, IEA based on CYP2C9 (Hsa) | marker via orthology, IEA based on CYP2E1 (Hsa), Cyp2c6 (Rno), Cyp2e1 (Rno)
- gsp-3: implicated via orthology, IEA based on Pp1-87B (Dme)
- poml-2: implicated via orthology, IEA based on PON1 (Hsa); IEA based on PON1 (Hsa), PON2 (Hsa) | marker via orthology, IEA based on PON1 (Hsa)
- wht-6: marker via orthology, IEA based on Abcg2 (Rno)
- cest-35.2: implicated via orthology, IEA based on CEL (Hsa)
- cpr-5: marker via orthology, IEA based on CTSB (Hsa)
- cyp-35A4: marker via orthology, IEA based on CYP2E1 (Hsa), Cyp2c6 (Rno), Cyp2e1 (Rno) | implicated via orthology, IEA based on CYP2C9 (Hsa)
- wht-3: marker via orthology, IEA based on Abcg2 (Rno)
- ugt-17: marker via orthology, IEA based on Ugt1a1 (Rno), Ugt1a6a (Rno), Ugt1a7c (Rno)
- nhr-114: marker via orthology, IEA based on NR1H3 (Hsa)
- K05B2.4: implicated via orthology, IEA based on Acot2 (Rno)
- alh-2: implicated via orthology, IEA based on ALDH2 (Hsa)
- gst-25: implicated via orthology, IEA based on GSTP1 (Hsa)
- rheb-1: implicated via orthology, IEA based on Rheb (Dme)
- mpst-6: marker via orthology, IEA based on Mpst (Rno)
- clpr-4: implicated via orthology, IEA based on CAPN10 (Hsa), Capn10 (Rno)
- aqp-1: marker via orthology, IEA based on AQP7 (Hsa)
- Y7A9A.1: marker via orthology, IEA based on GGT1 (Hsa)
- K08B4.7: marker via orthology, IEA based on CST3 (Hsa)
- bcl-11: implicated via orthology, IEA based on Cph (Dme)
- F32H5.1: marker via orthology, IEA based on CTSB (Hsa)
- cri-2: marker via orthology, IEA based on TIMP1 (Hsa), TIMP3 (Hsa); IEA based on Timp3 (Rno)
- zmp-6: marker via orthology, IEA based on Mmp1 (Rno), Mmp3 (Rno)
- asd-1: marker via orthology, IEA based on RBFOX2 (Hsa)
- F13B12.2: implicated via orthology, IEA based on SLC2A1 (Hsa) | marker via orthology, IEA based on SLC2A3 (Hsa)
- jnk-1: implicated via orthology, IEA based on MAPK8 (Hsa), MAPK9 (Hsa), Mapk8 (Rno), Mapk9 (Rno)
- C07D8.6: implicated via orthology, IEA based on AKR1B1 (Hsa)
- cpl-1: marker via orthology, IEA based on CTSL (Hsa)
- pha-2: implicated via orthology, IEA based on HHEX (Dme)
- snt-6: marker via orthology, IEA based on SYT7 (Hsa)
- cyp-35A3: implicated via orthology, IEA based on CYP2C9 (Hsa) | marker via orthology, IEA based on CYP2E1 (Hsa), Cyp2c6 (Rno), Cyp2e1 (Rno)
- chil-18: marker via orthology, IEA based on CHI3L1 (Hsa)
- pgp-8: implicated via orthology, IEA based on ABCB1 (Hsa)
- tol-1: marker via orthology, IEA based on Tlr4 (Rno)
- pgp-4: implicated via orthology, IEA based on ABCB1 (Hsa)
- ifa-1: implicated via orthology, IEA based on LMNA (Hsa)
- ugt-22: marker via orthology, IEA based on Ugt1a1 (Rno), Ugt1a6a (Rno), Ugt1a7c (Rno)
- fdgt-1: implicated via orthology, IEA based on SLC2A2 (Hsa); IEA based on SLC2A1 (Hsa), SLC2A2 (Hsa), SLC2A4 (Hsa), Slc2a2 (Mmu), Slc2 | marker via orthology, IEA based on SLC2A3 (Hsa)
- ugt-7: marker via orthology, IEA based on Ugt1a1 (Rno), Ugt1a6a (Rno), Ugt1a7c (Rno)
- ugt-48: marker via orthology, IEA based on Ugt1a1 (Rno), Ugt1a6a (Rno), Ugt1a7c (Rno)
- pgp-9: implicated via orthology, IEA based on ABCB1 (Hsa)
- glb-14: implicated via orthology, IEA based on HBB (Hsa)
- mua-6: implicated via orthology, IEA based on LMNA (Hsa)
- ugt-18: marker via orthology, IEA based on Ugt1a1 (Rno), Ugt1a6a (Rno), Ugt1a7c (Rno)
- sex-1: implicated via orthology, IEA based on PPARG (Hsa) | marker via orthology, IEA based on Nr1d1 (Rno)
- poml-4: implicated via orthology, IEA based on PON1 (Hsa); IEA based on PON1 (Hsa), PON2 (Hsa) | marker via orthology, IEA based on PON1 (Hsa)
- lev-9: marker via orthology, IEA based on APOH (Hsa)
- fox-1: marker via orthology, IEA based on RBFOX2 (Hsa)
- wht-2: marker via orthology, IEA based on Abcg2 (Rno)
- ugt-44: marker via orthology, IEA based on Ugt1a1 (Rno), Ugt1a6a (Rno), Ugt1a7c (Rno)
- seb-3: marker via orthology, IEA based on Crhr1 (Rno)
- H18N23.2: implicated via orthology, IEA based on Ppp1r3c (Mmu)
- clpr-1: implicated via orthology, IEA based on CAPN10 (Hsa), Capn10 (Rno)
- chil-15: marker via orthology, IEA based on CHI3L1 (Hsa)
- poml-3: implicated via orthology, IEA based on PON1 (Hsa); IEA based on PON1 (Hsa), PON2 (Hsa) | marker via orthology, IEA based on PON1 (Hsa)
- exc-15: implicated via orthology, IEA based on AKR1B1 (Hsa)
- drp-1: marker via orthology, IEA based on Dnm1l (Rno)
- chil-2 (GH18 domain-containing protein): marker via orthology, IEA based on CHI3L1 (Hsa)
- cyp-33E2: marker via orthology, IEA based on CYP2E1 (Hsa), Cyp2c6 (Rno), Cyp2e1 (Rno) | implicated via orthology, IEA based on CYP2C9 (Hsa)
- mpst-2: marker via orthology, IEA based on Mpst (Rno)
- aqp-2: marker via orthology, IEA based on AQP7 (Hsa)
- C32D5.12: marker via orthology, IEA based on Hsd3b1 (Rno)
- hsp-110: marker via orthology, IEA based on HSPA4 (Hsa)
- ver-1: marker via orthology, IEA based on KDR (Hsa)
- piki-1: marker via orthology, IEA based on PIK3C2A (Hsa) | implicated via orthology, IEA based on PIK3C2G (Hsa)
- kqt-3: implicated via orthology, IEA based on KCNQ1 (Hsa)
- Y39G8B.2: implicated via orthology, IEA based on AKR1B1 (Hsa)
- cdk-7: implicated via orthology, IEA based on KIN28 (Sce)
- cyp-33C1: marker via orthology, IEA based on CYP2E1 (Hsa), Cyp2c6 (Rno), Cyp2e1 (Rno) | implicated via orthology, IEA based on CYP2C9 (Hsa)
- gst-10: implicated via orthology, IEA based on GSTM1 (Hsa), GSTP1 (Hsa); IEA based on GSTM1 (Hsa)
- strl-1: marker via orthology, IEA based on Star (Rno)
- W03G11.3: marker via orthology, IEA based on FUCA1 (Hsa)
- snt-4: marker via orthology, IEA based on SYT11 (Hsa), SYT4 (Hsa)
- ckr-2: implicated via orthology, IEA based on Cckar (Rno)
- F49B2.6: marker via orthology, IEA based on LNPEP (Hsa) | implicated via orthology, IEA based on Lnpep (Rno)
- gst-41: implicated via orthology, IEA based on GSTP1 (Hsa)
- stdh-1: marker via orthology, IEA based on Hsd17b3 (Rno)
- C53D5.5: marker via orthology, IEA based on GGT1 (Hsa)
- cyp-35C1 (CYtochrome P450 family): implicated via orthology, IEA based on CYP2C9 (Hsa) | marker via orthology, IEA based on CYP2E1 (Hsa), Cyp2c6 (Rno), Cyp2e1 (Rno)
- rom-5: implicated via orthology, IEA based on PARL (Hsa) | marker via orthology, IEA based on PARL (Hsa)
- let-92: marker via orthology, IEA based on Ppp2ca (Rno)
- hif-1: implicated via orthology, IEA based on HIF1A (Hsa) | marker via orthology, IEA based on Epas1 (Rno), HIF1A (Hsa), Hif1a (Rno)
- cyp-35A1: marker via orthology, IEA based on CYP2E1 (Hsa), Cyp2c6 (Rno), Cyp2e1 (Rno) | implicated via orthology, IEA based on CYP2C9 (Hsa)
- W03F9.4: marker via orthology, IEA based on Cpt1a (Rno)
- cyp-34A8: implicated via orthology, IEA based on CYP2C9 (Hsa) | marker via orthology, IEA based on CYP2E1 (Hsa), Cyp2c6 (Rno), Cyp2e1 (Rno)
- cyp-33C2: marker via orthology, IEA based on CYP2E1 (Hsa), Cyp2c6 (Rno), Cyp2e1 (Rno) | implicated via orthology, IEA based on CYP2C9 (Hsa)
- cyp-35A2 (CYtochrome P450 family): marker via orthology, IEA based on CYP2E1 (Hsa), Cyp2c6 (Rno), Cyp2e1 (Rno) | implicated via orthology, IEA based on CYP2C9 (Hsa)
- pgp-2: implicated via orthology, IEA based on ABCB1 (Hsa)
- pgp-7: implicated via orthology, IEA based on ABCB1 (Hsa)
- gsp-2: implicated via orthology, IEA based on Pp1-87B (Dme)
- gpx-5: implicated via orthology, IEA based on GPX3 (Hsa)
- ugt-45: marker via orthology, IEA based on Ugt1a1 (Rno), Ugt1a6a (Rno), Ugt1a7c (Rno)
- srp-7: marker via orthology, IEA based on AGT (Hsa), SERPINC1 (Hsa) | implicated via orthology, IEA based on AGT (Hsa), Serpina12 (Rno)
- him-1: marker via orthology, IEA based on Smc1a (Rno)
- dgn-1: marker via orthology, IEA based on Dag1 (Rno)
- T15B7.1 (Fibrinogen C-terminal domain-containing protein): marker via orthology, IEA based on ANGPT2 (Hsa), FGB (Hsa)
- sbp-1: implicated via orthology, IEA based on SREBF1 (Hsa); IEA based on SREBF1 (Hsa), SREBF2 (Hsa) | marker via orthology, IEA based on Srebf1 (Rno)
- pgp-12: implicated via orthology, IEA based on ABCB1 (Hsa)
- lgg-2: marker via orthology, IEA based on Map1lc3a (Rno)
- lbp-7: implicated via orthology, IEA based on FABP3 (Hsa)
- scav-4: implicated via orthology, IEA based on CD36 (Hsa) | marker via orthology, IEA based on CD36 (Hsa), Cd36 (Rno)
- cpr-3: marker via orthology, IEA based on CTSB (Hsa)
- abt-2: implicated via orthology, IEA based on ABCA1 (Hsa)
- C32B5.7: marker via orthology, IEA based on CTSS (Hsa)
- frh-1: implicated via orthology, IEA based on FXN (Hsa)
- clpr-3: implicated via orthology, IEA based on CAPN10 (Hsa), Capn10 (Rno)
- srdf-2.1 (3-oxo-5alpha-steroid 4-dehydrogenase (NADP(+))): marker via orthology, IEA based on Srd5a1 (Rno)
- cyp-33C9: implicated via orthology, IEA based on CYP2C9 (Hsa) | marker via orthology, IEA based on CYP2E1 (Hsa), Cyp2c6 (Rno), Cyp2e1 (Rno)
- ugt-26: marker via orthology, IEA based on Ugt1a1 (Rno), Ugt1a6a (Rno), Ugt1a7c (Rno)
- F02D8.4 (Peptidase M14 domain-containing protein): marker via orthology, IEA based on CPB2 (Hsa)
- cht-1: marker via orthology, IEA based on CHI3L1 (Hsa)
- jip-1: implicated via orthology, IEA based on MAPK8IP1 (Hsa)
- mrp-7 (Multidrug resistance protein mrp-7): marker via orthology, IEA based on Abcc2 (Rno)
- cyp-34A2: implicated via orthology, IEA based on CYP2C9 (Hsa) | marker via orthology, IEA based on CYP2E1 (Hsa), Cyp2c6 (Rno), Cyp2e1 (Rno)
- hosl-1: marker via orthology, IEA based on LIPE (Hsa)
- let-756: marker via orthology, IEA based on FGF2 (Hsa)
- C56G3.2: implicated via orthology, IEA based on AKR1B1 (Hsa)
- mpst-1: marker via orthology, IEA based on Mpst (Rno)
- zmp-2: marker via orthology, IEA based on Mmp9 (Rno)
- ogt-1: implicated, IMP (ok430) PMID:16882729; IMP (ok430) PMID:16051707
- scav-1: implicated via orthology, IEA based on CD36 (Hsa) | marker via orthology, IEA based on CD36 (Hsa), Cd36 (Rno)
- arr-1: marker via orthology, IEA based on Arrb2 (Rno)
- pck-1: implicated via orthology, IEA based on PCK1 (Hsa), Pck1 (Rno)
- ced-9: marker via orthology, IEA based on Bcl2 (Rno)
- daf-9: marker via orthology, IEA based on Cyp2c6 (Rno), Cyp2e1 (Rno)
- cyp-35D1: implicated via orthology, IEA based on CYP2C9 (Hsa) | marker via orthology, IEA based on CYP2E1 (Hsa), Cyp2c6 (Rno), Cyp2e1 (Rno)
- scav-3 (Sensory neuron membrane protein 2): implicated via orthology, IEA based on CD36 (Hsa) | marker via orthology, IEA based on CD36 (Hsa), Cd36 (Rno)
- sdn-1: marker via orthology, IEA based on SDC2 (Hsa)
- F53H8.3 (Major facilitator superfamily (MFS) profile domain-containing protein): implicated via orthology, IEA based on SLC2A1 (Hsa) | marker via orthology, IEA based on SLC2A3 (Hsa)
- cpr-2: marker via orthology, IEA based on CTSB (Hsa)
- unc-55 (Nuclear hormone receptor unc-55): implicated via orthology, IEA based on svp (Dme)
- hsp-1: implicated via orthology, IEA based on HSPA1B (Hsa)
- klo-1 (Glycoside hydrolase family 1 protein): marker via orthology, IEA based on Kl (Rno)
- gfat-2 (glutamine--fructose-6-phosphate transaminase (isomerizing)): marker via orthology, IEA based on GFPT1 (Hsa) | implicated via orthology, IEA based on GFPT2 (Hsa)
- ifa-3: implicated via orthology, IEA based on LMNA (Hsa)
- cyp-14A1: marker via orthology, IEA based on Cyp2c6 (Rno), Cyp2e1 (Rno)
- pkc-1: marker via orthology, IEA based on Prkce (Rno)
- sgn-1: implicated via orthology, IEA based on SGCG (Hsa)
- sca-1: marker via orthology, IEA based on Atp2a1 (Rno), Atp2a2 (Rno) | implicated via orthology, IEA based on Atp2a2 (Rno)
- ugt-15: marker via orthology, IEA based on Ugt1a1 (Rno), Ugt1a6a (Rno), Ugt1a7c (Rno)
- sorb-1: implicated via orthology, IEA based on SORBS1 (Hsa)
- ugt-50: marker via orthology, IEA based on Ugt1a1 (Rno), Ugt1a6a (Rno), Ugt1a7c (Rno)
- fzo-1: marker via orthology, IEA based on MFN2 (Hsa)
- cyp-34A9: implicated via orthology, IEA based on CYP2C9 (Hsa) | marker via orthology, IEA based on CYP2E1 (Hsa), Cyp2c6 (Rno), Cyp2e1 (Rno)
- ubh-2: implicated via orthology, IEA based on Uch (Dme)
- Y50E8A.6: implicated via orthology, IEA based on GPD2 (Hsa)
- F38B2.4: marker via orthology, IEA based on Ak1 (Rno)
- lbp-8: implicated via orthology, IEA based on FABP3 (Hsa)
- lmn-1: implicated via orthology, IEA based on LMNA (Hsa)
- fce-1: implicated via orthology, IEA based on STE24 (Sce)
- ptp-3: implicated via orthology, IEA based on PTPRD (Hsa)
- unc-64: marker via orthology, IEA based on STX1A (Hsa)
- C05C10.3: marker via orthology, IEA based on Oxct1 (Rno)
- ifb-2: implicated via orthology, IEA based on LMNA (Hsa)
- irk-3: implicated via orthology, IEA based on KCNJ11 (Hsa) | marker via orthology, IEA based on Kcnj11 (Rno)
- ugt-29: marker via orthology, IEA based on Ugt1a1 (Rno), Ugt1a6a (Rno), Ugt1a7c (Rno)
- gpx-3: implicated via orthology, IEA based on GPX3 (Hsa)
- ugt-19: marker via orthology, IEA based on Ugt1a1 (Rno), Ugt1a6a (Rno), Ugt1a7c (Rno)
- sdhb-1 (Succinate dehydrogenase): implicated via orthology, IEA based on Sdhb (Mmu)
- cpt-1: marker via orthology, IEA based on Cpt1a (Rno)
- aqp-3 (Aquaporin-3): marker via orthology, IEA based on AQP7 (Hsa)
- aex-3: implicated via orthology, IEA based on Madd (Mmu)
- sta-1: implicated via orthology, IEA based on STAT3 (Hsa)
- cyp-33A1: marker via orthology, IEA based on CYP2E1 (Hsa), Cyp2c6 (Rno), Cyp2e1 (Rno) | implicated via orthology, IEA based on CYP2C9 (Hsa)
- T05E7.1: implicated via orthology, IEA based on Acot2 (Rno)
- ugt-49: marker via orthology, IEA based on Ugt1a1 (Rno), Ugt1a6a (Rno), Ugt1a7c (Rno)
- pgp-6: implicated via orthology, IEA based on ABCB1 (Hsa)

Further genes annotated to more specific terms (37):
- pat-2 (Integrin alpha pat-2)
- gsr-1 (Glutathione reductase, mitochondrial)
- sax-3 (Protein sax-3)
- let-60 (Ras protein let-60)
- spr-5 (Lysine-specific histone demethylase 1)
- gln-5 (glutamine synthetase)
- gln-3 (Glutamine synthetase;glutamine synthetase)
- cbp-1 (Protein cbp-1)
- gln-6 (glutamine synthetase)
- atg-7 (Ubiquitin-like modifier-activating enzyme ATG7)
- rsp-1 (putative splicing factor, arginine/serine-rich 1)
- daf-18 (Phosphatidylinositol 3,4,5-trisphosphate 3-phosphatase and dual-specificity protein phosphatase daf-18)
- let-23 (Receptor tyrosine-protein kinase let-23;receptor protein-tyrosine kinase)
- slt-1 (Slit homolog 1 protein)
- ost-1 (Kazal-like domain-containing protein;SPARC)
- F59F5.3 (Protein kinase domain-containing protein)
- gln-1 (glutamine synthetase)
- tin-44 (putative mitochondrial import inner membrane translocase subunit tin-44)
- rsp-2 (putative splicing factor, arginine/serine-rich 2)
- nhr-48 (Nuclear hormone receptor family member nhr-48;Nuclear receptor domain-containing protein)
- gpd-1 (Glyceraldehyde-3-phosphate dehydrogenase 1)
- pat-3 (Integrin beta pat-3)
- kin-32 (Inactive tyrosine-protein kinase kin-32)
- lsd-1 (Lysine-specific histone demethylase)
- Y17G9B.8 (SGF29 C-terminal domain-containing protein)
- daf-12 (Nuclear hormone receptor HR3;Nuclear hormone receptor family member daf-12)
- T22B7.4 (SGF29 C-terminal domain-containing protein)
- aco-1 (Cytoplasmic aconitate hydratase)
- gpd-3 (Glyceraldehyde-3-phosphate dehydrogenase 3)
- alh-5 (Aldehyde dehydrogenase)
- gpd-2 (Glyceraldehyde-3-phosphate dehydrogenase 2)
- gpd-4 (Glyceraldehyde-3-phosphate dehydrogenase 4)
- cor-1 (Coronin-like protein cor-1)
- calu-1 (EF-hand domain-containing protein;Reticulocalbin-3)
- gln-2 (putative glutamine synthetase)
- pvf-1 (Platelet-derived growth factor (PDGF) family profile domain-containing protein)
- ran-4 (putative nuclear transport factor 2)
